Organism: Homo sapiens
Source: DSigDB
Evidence: PubChem bioassay activity

Targets (1):
- ALOX15 (arachidonate 15-lipoxygenase): Potency 12.5893 uM

Compound: Perilla alcohol
